Retinol acetate
Homo sapiens, DSigDB

Evidence: PubChem bioassay activity

Targets (8):
- ALDH1A1 (aldehyde dehydrogenase 1 family member A1): Potency 14.1254 uM; Potency 22.3872 uM
- AR (androgen receptor): Potency 61.1306 uM; Potency 66.919 uM
- ESR1 (estrogen receptor 1): Potency 33.8274 uM; Ratio Potency (uM) 47.7864 uM
- HSPB1 (heat shock protein family B (small) member 1): Ratio Potency (uM) 53.6261 uM; Ratio Potency (uM) 54.9477 uM
- NFE2L2 (NFE2 like bZIP transcription factor 2): Potency 42.1632 uM; Potency 54.4827 uM; Ratio Potency (uM) 56.3053 uM; Potency 59.6416 uM
- NR3C1 (nuclear receptor subfamily 3 group C member 1): Potency 43.6465 uM
- TDP1 (tyrosyl-DNA phosphodiesterase 1): Potency 23.1093 uM
- VDR (vitamin D receptor): Potency 39.8107 uM
